# BIOCARTA_ERBB4_PATHWAY

Organism: Rattus norvegicus
Source: MSigDB C2, Enrichment Map gene sets
Note: members projected from human orthologs

Genes (7):
Adam17, Erbb4, Nrg2, Nrg3, Prkca, Prkcb, Psen1
